URINARY SYSTEM CANCER
Homo sapiens, Enrichr library Jensen DISEASES Curated 2025

Set type: genes associated with a disease
Resource: http://diseases.jensenlab.org/

Genes (37):
- AMER1 (APC membrane recruitment protein 1)
- SAA2 (serum amyloid A2)
- SAA1 (serum amyloid A1)
- TP53 (tumor protein p53)
- EP300 (EP300 lysine acetyltransferase)
- STAG2 (STAG2 cohesin complex component)
- ELF3 (E74 like ETS transcription factor 3)
- PIK3CA (phosphatidylinositol-4,5-bisphosphate 3-kinase catalytic subunit alpha)
- ATM (ATM serine/threonine kinase)
- SPTAN1 (spectrin alpha, non-erythrocytic 1)
- RHOB (ras homolog family member B)
- CCNE1 (cyclin E1)
- ARID1A (AT-rich interaction domain 1A)
- DROSHA (drosha ribonuclease III)
- PTEN (phosphatase and tensin homolog)
- KMT2C (lysine methyltransferase 2C)
- CDKN1A (cyclin dependent kinase inhibitor 1A)
- RB1 (RB transcriptional corepressor 1)
- CREBBP (CREB binding lysine acetyltransferase)
- FAT1 (FAT atypical cadherin 1)
- KMT2A (lysine methyltransferase 2A)
- FGFR3 (fibroblast growth factor receptor 3)
- REST (RE1 silencing transcription factor)
- MDM2 (MDM2 proto-oncogene)
- RAC1 (Rac family small GTPase 1)
- POU6F2 (POU class 6 homeobox 2)
- WT1 (WT1 transcription factor)
- RAF1 (Raf-1 proto-oncogene, serine/threonine kinase)
- IGF2 (insulin like growth factor 2)
- KMT2B (lysine methyltransferase 2B)
- HRAS (HRas proto-oncogene, GTPase)
- CDKN2A (cyclin dependent kinase inhibitor 2A)
- KMT2D (lysine methyltransferase 2D)
- DGCR8 (DGCR8 microprocessor complex subunit)
- KDM6A (lysine demethylase 6A)
- CTNNB1 (catenin beta 1)
- ERBB2 (erb-b2 receptor tyrosine kinase 2)
